NONHSAG053566
Homo sapiens, miEAA, NPInter mature

microRNAs (9):
hsa-miR-28-3p, hsa-miR-3139, hsa-miR-328-3p, hsa-miR-330-3p, hsa-miR-331-3p, hsa-miR-370-3p, hsa-miR-615-3p, hsa-miR-6893-3p, hsa-miR-708-3p
